microRNA set: GO0045216 cell cell junction organization
Species: Homo sapiens
Database: miEAA, miRWalk GO mature

microRNAs (104):
- hsa-let-7a-5p
- hsa-let-7b-5p
- hsa-let-7c-5p
- hsa-let-7e-5p
- hsa-miR-1-3p
- hsa-miR-100-5p
- hsa-miR-101-3p
- hsa-miR-10a-5p
- hsa-miR-10b-5p
- hsa-miR-1180-3p
- hsa-miR-122-5p
- hsa-miR-1226-3p
- hsa-miR-1227-3p
- hsa-miR-1229-3p
- hsa-miR-124-3p
- hsa-miR-125a-5p
- hsa-miR-128-3p
- hsa-miR-1295a
- hsa-miR-1303
- hsa-miR-1307-3p
- hsa-miR-130b-3p
- hsa-miR-132-3p
- hsa-miR-138-5p
- hsa-miR-141-3p
- hsa-miR-142-3p
- hsa-miR-145-5p
- hsa-miR-148a-3p
- hsa-miR-148b-3p
- hsa-miR-149-5p
- hsa-miR-155-5p
- hsa-miR-15a-5p
- hsa-miR-15b-5p
- hsa-miR-16-5p
- hsa-miR-17-5p
- hsa-miR-186-5p
- hsa-miR-18a-5p
- hsa-miR-192-5p
- hsa-miR-193b-3p
- hsa-miR-194-5p
- hsa-miR-196a-5p
- hsa-miR-197-3p
- hsa-miR-19b-3p
- hsa-miR-200a-3p
- hsa-miR-204-5p
- hsa-miR-21-5p
- hsa-miR-211-5p
- hsa-miR-221-3p
- hsa-miR-222-3p
- hsa-miR-24-3p
- hsa-miR-25-3p
- hsa-miR-26b-5p
- hsa-miR-27b-5p
- hsa-miR-296-3p
- hsa-miR-29a-3p
- hsa-miR-29b-3p
- hsa-miR-30a-5p
- hsa-miR-30b-5p
- hsa-miR-30c-5p
- hsa-miR-3176
- hsa-miR-320a-3p
- hsa-miR-320b
- hsa-miR-324-3p
- hsa-miR-324-5p
- hsa-miR-326
- hsa-miR-331-3p
- hsa-miR-335-5p
- hsa-miR-342-3p
- hsa-miR-346
- hsa-miR-34a-5p
- hsa-miR-34b-5p
- hsa-miR-34c-5p
- hsa-miR-361-5p
- hsa-miR-374b-5p
- hsa-miR-375-3p
- hsa-miR-378a-3p
- hsa-miR-423-5p
- hsa-miR-449a
- hsa-miR-455-3p
- hsa-miR-483-3p
- hsa-miR-484
- hsa-miR-505-5p
- hsa-miR-548b-3p
- hsa-miR-595
- hsa-miR-615-3p
- hsa-miR-629-5p
- hsa-miR-633
- hsa-miR-644a
- hsa-miR-652-3p
- hsa-miR-661
- hsa-miR-7-5p
- hsa-miR-744-5p
- hsa-miR-765
- hsa-miR-766-3p
- hsa-miR-769-3p
- hsa-miR-877-3p
- hsa-miR-877-5p
- hsa-miR-9-5p
- hsa-miR-92a-3p
- hsa-miR-93-3p
- hsa-miR-93-5p
- hsa-miR-935
- hsa-miR-98-5p
- hsa-miR-99b-3p
- hsa-miR-99b-5p
